cellular response to potassium ion (GO:0035865)
Homo sapiens, miEAA, GO Annotations indirect mature

microRNAs (93):
- hsa-let-7c-5p
- hsa-miR-101-3p
- hsa-miR-10a-5p
- hsa-miR-10b-5p
- hsa-miR-1226-5p
- hsa-miR-1268a
- hsa-miR-1268b
- hsa-miR-148b-3p
- hsa-miR-16-5p
- hsa-miR-190a-3p
- hsa-miR-24-3p
- hsa-miR-26b-5p
- hsa-miR-30a-5p
- hsa-miR-3185
- hsa-miR-329-3p
- hsa-miR-335-5p
- hsa-miR-340-5p
- hsa-miR-3613-3p
- hsa-miR-3616-3p
- hsa-miR-362-3p
- hsa-miR-375-3p
- hsa-miR-3937
- hsa-miR-3941
- hsa-miR-4265
- hsa-miR-4296
- hsa-miR-4322
- hsa-miR-449b-3p
- hsa-miR-4511
- hsa-miR-4635
- hsa-miR-4666b
- hsa-miR-4668-5p
- hsa-miR-4709-3p
- hsa-miR-4710
- hsa-miR-4719
- hsa-miR-4721
- hsa-miR-4780
- hsa-miR-4789-5p
- hsa-miR-4803
- hsa-miR-5011-3p
- hsa-miR-5011-5p
- hsa-miR-542-3p
- hsa-miR-548a-5p
- hsa-miR-548ab
- hsa-miR-548ac
- hsa-miR-548ad-5p
- hsa-miR-548ae-3p
- hsa-miR-548ae-5p
- hsa-miR-548ah-3p
- hsa-miR-548aj-3p
- hsa-miR-548ak
- hsa-miR-548am-3p
- hsa-miR-548am-5p
- hsa-miR-548ap-5p
- hsa-miR-548aq-3p
- hsa-miR-548aq-5p
- hsa-miR-548ar-5p
- hsa-miR-548as-5p
- hsa-miR-548au-5p
- hsa-miR-548ay-5p
- hsa-miR-548b-5p
- hsa-miR-548bb-3p
- hsa-miR-548bb-5p
- hsa-miR-548c-5p
- hsa-miR-548d-3p
- hsa-miR-548d-5p
- hsa-miR-548h-3p
- hsa-miR-548h-5p
- hsa-miR-548i
- hsa-miR-548j-3p
- hsa-miR-548j-5p
- hsa-miR-548o-5p
- hsa-miR-548w
- hsa-miR-548x-3p
- hsa-miR-548y
- hsa-miR-548z
- hsa-miR-555
- hsa-miR-5580-3p
- hsa-miR-5582-5p
- hsa-miR-559
- hsa-miR-5692a
- hsa-miR-586
- hsa-miR-603
- hsa-miR-623
- hsa-miR-6504-3p
- hsa-miR-6507-5p
- hsa-miR-6748-5p
- hsa-miR-6759-5p
- hsa-miR-6780b-3p
- hsa-miR-6793-5p
- hsa-miR-6796-5p
- hsa-miR-6841-3p
- hsa-miR-8485
- hsa-miR-935
